# autosomal recessive progressive external ophthalmoplegia with mitochondrial DNA deletions 4

Organism: Xenopus laevis
Source: Alliance of Genome Resources disease annotations
Evidence codes: IEA electronic annotation

A chronic progressive external ophthalmoplegia characterized by adult onset of eye muscle weakness and proximal limb muscle weakness that has material basis in homozygous or compound heterozygous mutation in the DGUOK gene on chromosome 2p13.1.

Associated genes (2):
- dguok.S (deoxyguanosine kinase S homeolog): implicated via orthology, IEA based on DGUOK (Hsa)
- dguok.L (deoxyguanosine kinase L homeolog): implicated via orthology, IEA based on DGUOK (Hsa)

Identifier: DOID:0111516
Synonyms: adult-onset multiple mitochondrial DNA deletion syndrome due to DGUOK deficiency; adult-onset multiple mtDNA deletion syndrome due to DGUOK deficiency; PEOB4; progressive external ophthalmoplegia, autosomal recessive 4
Parent terms: is a Progressive External Ophthalmoplegia with Mitochondrial DNA Deletions, Autosomal Recessive
